# CIAO1

Organism: Homo sapiens
Source: miEAA, miRTarBase mature

microRNAs (52):
- hsa-let-7b-5p
- hsa-miR-1182
- hsa-miR-1264
- hsa-miR-1289
- hsa-miR-129-5p
- hsa-miR-1292-3p
- hsa-miR-1302
- hsa-miR-1304-3p
- hsa-miR-1307-3p
- hsa-miR-133a-5p
- hsa-miR-155-5p
- hsa-miR-1915-3p
- hsa-miR-193a-3p
- hsa-miR-193a-5p
- hsa-miR-193b-3p
- hsa-miR-203a-3p
- hsa-miR-26b-5p
- hsa-miR-3122
- hsa-miR-3198
- hsa-miR-3199
- hsa-miR-365a-5p
- hsa-miR-365b-5p
- hsa-miR-3913-5p
- hsa-miR-4284
- hsa-miR-4294
- hsa-miR-4298
- hsa-miR-4309
- hsa-miR-4438
- hsa-miR-4490
- hsa-miR-4638-5p
- hsa-miR-4694-3p
- hsa-miR-4695-3p
- hsa-miR-4726-3p
- hsa-miR-4757-3p
- hsa-miR-4763-3p
- hsa-miR-4772-3p
- hsa-miR-488-3p
- hsa-miR-510-3p
- hsa-miR-5681a
- hsa-miR-619-5p
- hsa-miR-635
- hsa-miR-6507-3p
- hsa-miR-6514-5p
- hsa-miR-6730-5p
- hsa-miR-6741-3p
- hsa-miR-6764-5p
- hsa-miR-6774-5p
- hsa-miR-6807-5p
- hsa-miR-6840-3p
- hsa-miR-6890-3p
- hsa-miR-7151-3p
- hsa-miR-8052
